Gene set: Mean Corpuscular Volume (result)
Species: Homo sapiens
Database: Enrichr library DisGeNET
Set type: genes associated with a disease
Resource: https://www.disgenet.org

Genes (193):
CABP4, NPRL3, PSMB5, TRRAP, ANAPC10, TMEM72-AS1, RAD51B, TEX9, NDOR1, XPO7, BCL11A, ATXN2, MIPOL1, ANK1, SLC25A37, PCID2, MIR4432HG, FBXO7, ATP11A, FAM234A, USF2, C11orf21, CHAF1A, BACH2, TNXB,
CHURC1-FNTB, MYO9B, H2AC6, KLRC3, LUC7L, NPHP3, PPP1R10, SLC2A9, MPST, LRIG1, ARK2N, FAM222B, CARMIL1, FOXP1, PTGR2, SH2B1, PVT1, SH3GL1, PIEZO1, ABCA6, BAZ1A, CCDC162P, ZKSCAN8, AFF1, THADA,
BBOF1, SYCE2, NPHP3-ACAD11, GIPR, CLCN6, ADISSP, KDM2A, SLC16A10, RBPMS, INTU, TMCC2, RASA2, SCAMP5, RAB8A, LEPR, KAT2B, AXIN1, MN1, ATAD2B, GYPA, KANSL1, IHO1, H2AZ2, UNC119B, CDA,
EPB41L2, EPHB4, MYO16, LINC01122, CPEB4, ILKAP, KCTD17, THRB, USP49, MED20, CASC15, TRIM58, ABO, GCDH, EPHX3, UBE2L3, HSF2BP, FNTB, MARCHF8, TMPRSS6, GMPR, SV2C, RPS6KA1, NCOA4, ATP2B4,
RAB11B-AS1, TRAF3IP3, TFDP2, MEF2C-AS1, E2F2, MAX, CDK6, PSMA3, NOL4L, MYH9, TFRC, GFI1B, PRIM1, LITATS1, PLS1, TNRC6B, SERTAD2, PLCL2, GLRX5, HBB, SLC17A1, TFR2, CCND3, G6PD, HK1,
MTMR3, BCL2, ZBTB7A, SMOC1, BCL7A, PTPN11, LINC01221, TERT, MEF2C, CCDC26, TBX6, CSRP3, CD36, ZMAT3, MCM4, RMND5A, ALDH2, ITSN1, FOXO1, ACOXL, PSMA3-AS1, TBX21, RNF43, EXOSC9, RPA1,
RFC1, HECTD4, TF, DENND4A, WIPI2, HBM, SOX6, MIR4435-2HG, KLF16, AKAP13, ZFPM1, HFE, HORMAD2-AS1, SLC12A7, ZNF217, SYCE3, MATCAP1, IKZF1, CPS1, SPTA1, COMMD1, KCNN4, TIMM23, SPECC1, PIK3R1,
TMPRSS11E, ATMIN, PRDM16, ADAP2, RAB10, MPP1, PCIF1, TYMS, SLC7A5, CHTF18, CNNM2, SLC20A2, FBXL19, HMGB1, ERG, CDH1, KAT7, RCL1
